Organism: Canis lupus familiaris
Source: Gene Ontology annotations
Aspect: cellular component
Evidence codes: IBA biological aspect of ancestor; IEA electronic annotation

Genes annotated directly: is active in, IBA | located in, IEA (4):
- CLMN (calmin)
- KASH5 (KASH domain containing 5)
- SYNE3 (spectrin repeat containing nuclear envelope family member 3)
- SYNE4 (spectrin repeat containing nuclear envelope family member 4)

Genes annotated directly: located in, IEA (15):
BOK, CPTP, DHCR7, DMPK, GHRHR, LOC609753, LTC4S, NUTF2, PSEN1, RETSAT, SIGMAR1, SLC22A3, SYNE1, SYNE2, TMEM53

GO term: nuclear outer membrane
The outer, i.e. cytoplasm-facing, lipid bilayer of the nuclear envelope; continuous with the endoplasmic reticulum of the cell and sometimes studded with ribosomes.
Identifier: GO:0005640
Synonyms: nucleus outer envelope; perinuclear membrane
Parent terms: is a nuclear membrane; is a organelle outer membrane; part of nuclear outer membrane-endoplasmic reticulum membrane network
